Organism: Rattus norvegicus
Source: Rat Genome Database disease ontology annotations
Evidence codes: ISO sequence orthology

Genes annotated directly (2):
- Ifng (interferon gamma): ISO PMID:17606507
- Tnf (tumor necrosis factor): ISO PMID:17606507

Disease: relapsing polychondritis
A chondromalacia that is characterized by recurrent inflammation of cartilage and other tissues throughout the body.
Identifier: DOID:2556
Synonyms: chondromalacia, systemic; chronic atrophic polychondritis; relapsing polychondritides
Parent terms: is a autoimmune disease of musculoskeletal system; is a chondromalacia; is a primary immunodeficiency disease
